# hydroxymethylfurfural reductase (NADH) activity

Organism: Schizosaccharomyces pombe
Source: Gene Ontology annotations
Aspect: molecular function
Evidence codes: ISO sequence orthology

Catalysis of the reaction: 5-hydroxymethylfurfural + NADH + H+ = 2,5-bis-hydroxymethylfuran + NAD+.

Genes annotated directly (1):
- fmd3 (glutathione-dependent formaldehyde dehydrogenase): enables, ISO

Identifier: GO:0033833
Parent terms: is a oxidoreductase activity, acting on the CH-OH group of donors, NAD or NADP as acceptor
